CDK10 (cyclin dependent kinase 10)
Homo sapiens, KEA3, ARCHS4.coexp library

Content: genes co-expressed with the kinase across public RNA-seq samples

Co-expressed genes (300):
PROSER3, TTLL3, USHBP1, NEIL1, NPDC1, CBFA2T2, GAK, ECHDC2, CDK5RAP3, PLIN5, FCSK, EME2, GGA1, PGGHG, HINFP, GIGYF1, ANKS3, ASPSCR1, GK5, SLC35E3, CA5A, TBC1D17, PILRB, TMEM120B, GABPB2,
BCAS4, MCRIP2, IQANK1, CNKSR3, SGSM2, TNRC18, MLLT6, ACSF3, TRABD, TMEM192, FN3K, HGS, SYTL1, CAPN15, LRRC57, ACADVL, MAPK8IP3, DECR2, DIP2A, ZNF445, ZNF726, C5AR2, SCLY, METTL21A, SLC25A29,
GTF2IRD2, TSPAN10, DPP7, HEXD, ZNF70, MROH1, ZNF383, CITED2, ARRDC1, RABEP2, HSF4, ATF6B, MLPH, NOXA1, PUS1, STAP2, KLHDC4, PRSS27, PKD1L2, TNK2, SEMA4C, MPV17L, SPIRE2, CHTF18, OPRD1,
MZF1, CC2D1A, CPSF1, SACK1F, PIEZO1, PLPP2, TCF23, MORN3, SLC67A1, FLYWCH1, HCAR1, OR7D2, DAPK2, CARD14, TRIM56, TSLIG3C, ARFGAP1, CFAP74, ZNF774, HAGHL, SCAMP4, KIF12, ZNF8, ULK3, MYO15B,
MAN2C1, BRF1, PEX26, TCEANC2, RILPL1, BDH1, FAM227A, ZNF506, TRIM41, KCNK6, ANO9, VPS9D1, ZBTB8A, IDUA, UPK3BL1, ARHGEF1, WASH2P, CLASRP, SZT2, FAM221A, TLCD2, TUBGCP6, ZNF665, NUGGC, TXNRD2,
SYTL2, TELO2, DDX51, GSDMB, TMEM266, ERN2, PLXNB1, PLEKHM1P1, TRPV1, PABPC1L, ANKLE2, ELMO3, ZBTB8B, WDR13, TMEM134, ZNF793, RASEF, ZNF785, QTRT1, HIP1R, AP4S1, RDH13, CROCC, DNM2, ZNF556,
PLEKHH3, TSEN54, NPIPA1, CCDC57, ZNF891, WTIP, SH2B1, FAM228B, FAM193B, RGL2, PFKL, MLXIP, DISP2, HERC2P8, SFXN2, KMT5C, TMC4, PCED1A, CHST12, GFOD2, TCF25, WDR90, TRPM4, LPIN3, ACAP3,
CCNL2, WASH6P, ZNF554, RPS6KA5, PIGQ, ZDHHC24, SYMPK, CSNK1D, PPP1R16A, ZNF692, CRACR2B, SH2D3A, HERC2P5, TAF1C, JMJD7-PLA2G4B, C2CD3, CLN3, ZNF713, STAG3L5P, ADGRD2, LMBR1L, PIDD1, ABCB9, MIB2, KAT2A,
FHIP2B, ZNF276, ACOT11, DHODH, LENG8, OPA3, EVL, GATD1, CATIP, NSUN5P1, TMEM175, KIFC2, SPACA6, INTS11, SLC27A1, CES3, TMEM259, KIR3DX1, APBA3, FAM3A, MAMDC4, AP1G2, MAP3K12, PTK6, CCDC122,
SLC27A5, CATSPERG, LY6G5B, MRPS17P1, ANKRD13D, EHMT1, MOGAT3, ENGASE, ZFTRAF1, RHPN1, RASSF7, RRP7BP, COQ4, SCAND2P, SFI1, MSH5, SPPL2B, TSC2, CIAO3, HDAC6, ZNF716, TRIM73, SLC52A1, WASH3P, PLXNA3,
MCF2L2, GLI4, AP5Z1, TONSL, CYB5R5, IRF3, SNRNP70, NADSYN1, PPP1R37, TAF8, TMEM63A, POLR2J3, RHOT2, ACBD7, EXD3, ACBD4, BICDL2, ABCC10, PCSK7, ADAMTSL3, HDAC10, HOOK2, SACK1E, CYP3A5, MPST,
RTEL1-TNFRSF6B, ZNF444, SPSB3, LLGL2, RNF207, FER1L4, D2HGDH, OSBPL7, FASTK, TMEM184A, NIBAN3, MRI1, PLA2G6, ENOSF1, HEMK1, MICALL2, NPFFR1, SH3GLB2, C1QTNF6, ORAI2, RHBG, TMEM213, IZUMO2, SLC12A9, LTBR
